# abnormal neuronal stem cell morphology

Organism: Mus musculus
Source: Mouse Genome Informatics, Mammalian Phenotype annotations of single-gene genotypes

any structural anomaly of an undifferentiated cell that originates from the neuroectoderm and has the capacity both to perpetually self-renew without differentiating and to generate multiple types of lineage-restricted progenitors

Genes whose perturbation gives this phenotype (5):
- Mir582 (microRNA 582): Mir582<em1Minz>/Mir582<em1Minz> PMID:35685988
- Vit (vitrin): Vit<tm1Koth>/Vit<tm1Koth> PMID:25331329
- Fut9 (fucosyltransferase 9): Fut9<tm1Nari>/Fut9<tm1Nari> PMID:23986452
- Manf (mesencephalic astrocyte-derived neurotrophic factor): Manf<tm1a(KOMP)Wtsi>/Manf<tm1a(KOMP)Wtsi> PMID:29082311
- Igf2bp1 (insulin-like growth factor 2 mRNA binding protein 1): Igf2bp1<Gt(OST33739)Lex>/Igf2bp1<Gt(OST33739)Lex> PMID:24192035

Identifier: MP:0012203
Synonyms: abnormal neural stem cell morphology
Parent terms: is a abnormal nervous system development
